Organism: Candidozyma auris
Source: Gene Ontology annotations
Aspect: cellular component
Evidence codes: IEA electronic annotation

Genes annotated directly: located in, IEA (28):
B9J08_002430, B9J08_005508, B9J08_004220, B9J08_004232, B9J08_000332, B9J08_000693, B9J08_005033, B9J08_004374, B9J08_001593, B9J08_005445, B9J08_005016, B9J08_002568, B9J08_004700, B9J08_004611, B9J08_001129, B9J08_002327, B9J08_001643, B9J08_004630, B9J08_001992, B9J08_001739, B9J08_004529, B9J08_002667, B9J08_003856, B9J08_000946, B9J08_002467,
B9J08_000404, B9J08_005084, B9J08_005136

GO term: nuclear periphery
The portion of the nuclear lumen proximal to the inner nuclear membrane.
Identifier: GO:0034399
Parent terms: is a cellular anatomical structure; part of nuclear lumen
